# Breast_Grinchuk10_4genes

Organism: Homo sapiens
Source: GeneSigDB
Tissue: Breast
Study organism: Human
Platform: Affymetrix human genome U133 (HG-U133A and HG-133B)
Source paper: PMID 20158880, Table21

Table 2. Individual genes selected among the TNFAIP1/POLDIP2 SFGM and 6 \neighbouring\" genes which proved to be survival significant in at least one cohort (P value ó 0.05)."

Genes (4):
TMEM97, VMA12, IFT20, POLDIP2
